# MRPL16

Organism: Homo sapiens
Source: Enrichr library BioPlex 2017
Set type: proteins that physically interact with the named protein or belong to its complex
Resource: http://bioplex.hms.harvard.edu/

Genes (16):
DHX32, HSPD1, MRPL10, MRPL12, MRPL28, MRPL37, MRPL39, MRPL4, MRPL41, MRPL42, MRPL47, MRPL50, MRPS30, RPL18, RPS8, SNX11
